Organism: Homo sapiens
Source: Harmonizome dataset DisGeNET Gene-Disease Associations
Set type: disease
Association: gene-disease associations curated from genetic association studies
Measurement: genetic association by data aggregation from genome-wide association and other genetic association studies

Genes (37):
B9D1, B9D2, CC2D2A, CDON, CEP290, CEP55, CHD7, CRIPTO, CSPP1, DISP1, DLL1, FGF8, FGFR1, FOXH1, GAS1, GLI2, KMT2D, MKS1, NODAL, PTCH1, RAD51C, RPGRIP1, RPGRIP1L, RTTN, SHH,
SIX3, STIL, TCTN2, TGIF1, TMEM107, TMEM216, TMEM231, TMEM67, TWSG1, VAX1, WDPCP, ZIC2

Gene list: Lobar Holoprosencephaly
A type of holoprosencephaly in which most of the right and left cerebral hemispheres and lateral ventricles are separated but the most rostral aspect of the telencephalon, the frontal lobes, are fused, especially ventrally. (Human Phenotype Ontology, HP_0006870)
Link: https://www.disgenet.org/browser/0/1/0/C0431362
